Organism: Macaca mulatta
Source: Gene Ontology annotations
Aspect: biological process
Evidence codes: IBA biological aspect of ancestor; IEA electronic annotation

Genes annotated directly (1):
- CD5L (CD5 molecule like): involved in, IBA

Genes annotated directly: involved in, IEA (6):
- C1QBP
- SUSD4 (sushi domain containing 4)
- CD55 (CD55 molecule)
- CFH
- CR1L
- CR1

Further genes annotated to more specific terms (15):
- TREM2 (triggering receptor expressed on myeloid cells 2)
- CD59 (CD59 molecule (CD59 blood group))
- SERPING1 (serpin family G member 1)
- CLU (clusterin)
- CD46 (CD46 molecule)
- PHB1 (prohibitin 1)
- VSIG4 (V-set and immunoglobulin domain containing 4)
- CR2
- C3
- CFHR5
- CFP
- C4BPB
- IL1B (interleukin 1 beta)
- C4BPA
- C14H11orf91 (chromosome 14 C11orf91 homolog)

GO term: regulation of complement activation
Any process that modulates the frequency, rate or extent of complement activation.
Identifier: GO:0030449
Synonyms: regulation of complement cascade
Parent terms: is a regulation of immune effector process; is a regulation of humoral immune response
Regulates: regulates complement activation
Child terms with annotated genes: regulation of complement activation, lectin pathway (1); regulation of activation of membrane attack complex (4); regulation of complement activation, classical pathway (7); regulation of complement activation, alternative pathway (3); negative regulation of complement activation (11); positive regulation of complement activation (6)
